# Thrombocytopenia, Neonatal Alloimmune

Organism: Homo sapiens
Source: Harmonizome dataset HuGE Navigator Gene-Phenotype Associations
Set type: phenotype
Association: gene-phenotype associations by automated GWAS curation
Measurement: genetic association by text-mining

Genes (7):
- CD109 (CD109 molecule)
- GP1BA (glycoprotein Ib platelet subunit alpha)
- HLA-DRB3 (major histocompatibility complex, class II, DR beta 3)
- HLA-DRB4 (major histocompatibility complex, class II, DR beta 4)
- ITGA2 (integrin subunit alpha 2)
- ITGA2B (integrin subunit alpha 2b)
- ITGB3 (integrin subunit beta 3)
